layer 4 of OCx
Mus musculus, Enrichr library Allen Brain Atlas

Set type: genes expressed above or below the brain average in a brain structure
Resource: http://www.brain-map.org/

Up-regulated or higher (301):
Dio2, Ang, Fadd, KIAA1549L, Zfp281, KIAA1244, Jsrp1, Pop4, Rgl3, Pdlim1, Top2b, Ddx50, Kcnh5, Scn1b, Tnfrsf19, Abl1, Stk35, Irs2, Or52b4, Rorb, Slc14a2, Dnajb5, Osbpl10, Fgf1, Dnai2,
Pcdha12, Fhip1b, C17ORF53, Lamc2, Dlgap1, KIAA1462, Ubtd2, Lingo1, Raph1, Tnrc18, Zfp428, Ing2, Cxadr, Npnt, Tbc1d30, Mapk10, Cdkn1a, Osbpl11, Erf, Hcfc2, Tmem44, Mtpn, Coch, Akirin1, Atoh8,
Frmd6, Mapt, Afap1l1, Fgf9, Pdzrn3, Hdac7, Dtwd1, Chmp4c, Nr4a3, Arc, Efna5, ZNF606, Cand2, Dusp14, Lasp1, Pcsk1, Abraxas1, Rgs4, Tanc2, Pfkm, Gale, Tpt1, Ykt6, Spats2l, Slc27a5,
Ccdc86, Mall, Cdh12, Dusp6, Sumo2, Brsk1, Sytl2, Kcnq5, Psd3, Cdkl5, Rnf214, Dlg1, Ticam2, Pex11a, Arpp21, Hoxd12, Pdp1, Ly6e, Abhd14a, Gdf7, Tshb, Cd34, Syn1, Chrm4, Dnlz,
Nlk, Myl4, Blnk, Xab2, Fosb, Ppm1l, Pknox2, Fbxo41, C17ORF59, Slc9a9, Txlnb, Fgf5, Ralbp1, Pou5f2, Dact2, A2ml1, Ptpn5, Prkx, Tfrc, Arfip2, Satb1, Rtf1, Nfix, Abtb1, Pabpn1l,
Cntn3, Cryzl1, Acvr1b, Slc35b3, Baz1a, Itga8, Adamts9, Safb, Glt8d2, Atg4c, Kcnb1, 6430548M08Rik, Spag5, Atrip, Vgll4, Olfm1, Tmem86a, Timm8b, Cux2, Sort1, Sgsm1, Ptgs2, Stard8, Egr3, Faf2,
Med14, Lingo2, Apbb1, Trib1, Spire1, Sfxn3, Ier5, Arl4d, Stub1, Pitx3, Zbtb16, Scarf1, Tmem11, Klf2, Hdhd5, Hoxa3, Plekha4, Mybl1, Pamr1, Nherf4, Arhgap32, Mef2d, R3hdm2, Dennd5b, Lims2,
Gipc1, Boll, Mapk4, Nectin1, Hrh1, Pak6, Cyb5r2, Pak5, Rab11fip4, KIAA1107, Ptn, Nudt17, Fos, Hmgcr, Susd4, Pitpnm2, Sox18, Hoxc12, Csrnp3, Jpt2, Ccn1, Pim3, Smpd1, CLEC18B, Hes5,
Hic1, Crybb1, Stx1b, Atp1a1, Mphosph6, Ap4s1, Schip1, Gca, Stx1a, Zfp655, Tmem132d, Ccl20, Bcas2, Il17ra, Insm2, Wnt9a, Ca5a, Vmp1, Exd2, Satb2, Slc25a43, Trak2, Tgfbr1, Nr4a1, Asap1,
R3hdm1, Mast3, Dhh, Sinhcaf, Ptrh1, Ppid, Bmal1, Nop53, Egr1, Raly, Igsf9b, Hrh2, Rp9, E2f3, Lratd2, Psmg3, Wnt10a, Mical2, Hkdc1, Tnfrsf11a, Camp, Adrb1, Nrarp, Rhbdl3, Or13a1,
Cyth2, ZNF175, Tg, Npy1r, Egr2, Rpp25, Gapdh, Polr3h, Dkk3, Cdc42ep3, Hddc3, Sh3bp5l, Klf4, Mertk, Itga4, Nptx2, Slc6a16, OR8H1, Hdlbp, Gnb1l, Cds1, Zbtb45, Fibin, Golga7b, Meis3,
Per1, Pigh, Nectin3, Dpp10, Ppp1r3b, Shank2, Mras, Nudt16l1, Sema3g, Pcdhb4, Rfx4, Fbxl12, Foxo3, Ammecr1l, Nmd3, Bhlhe40, Galnt7, Ifitm5, Slamf6, Unc13a, Gsc2, Arnt, Prag1, Dusp3, Ppp1r12a,
Cdh19

Down-regulated or lower (300):
Abcc2, Abcg2, Abhd3, Abhd4, Ache, Adamts5, Adi1, Ahcy, Ahcyl2, Aif1l, Aimp2, Akap8, Akr1d1, Aldh1l1, Aldh1l2, Als2, Ampd3, Amy2b, Anln, Apool, Aqp4, Arhgap22, Arhgap24, Arhgef10, Art4,
Ascc2, Atp1a2, Avil, Axin1, Baiap3, Bcs1l, C10ORF11, C14ORF37, C16ORF13, C20ORF96, C8ORF37, C9ORF85, Ca2, Cab39l, Cachd1, Cacng5, Calb2, Capza1, Carhsp1, Carmil3, Cd302, Cd74, Cdk18, Cdkal1, Chst2,
Cisd2, Cmtm5, Cmtm8, Cnr2, Cntn2, Col11a1, Col5a2, Col9a1, Comtd1, Copb2, Coq7, Cpt1a, Crabp1, Crat, Cyp2e1, CYP2J2, Dbi, Dck, Ddc, Ddr1, Dennd1b, Dgka, Dis3l, Dlk1, Dnajb4,
Dpysl3, Dtd1, E4f1, Ece2, Ech1, Eddm3b, Eif6, Elmo3, Elof1, Elovl5, Endod1, Eno4, Enox2, Enpp4, Entpd2, Ephb1, Epm2aip1, Erlin2, Evi2a, Exosc3, Fa2h, Fabp5, Fads1, Fah, Fbxl4,
Fgfr1, Flt1, Fnta, Folr2, Fzd8, Gal, Galnt1, Gch1, Gcsh, Get1, Gfap, Gfra1, Gjb1, Gjc3, Gkap1, Glo1, Glp1r, Glra1, Gltp, Gmps, Gpn3, Gpr137, Gpr139, Gpr171, Gpx3,
Grb10, Gtf2h2, Gtf3c2, H1f8, Hcn3, Hcrtr1, Hmga1, Hook3, Hopx, Hsd17b2, Hspb8, Htr2c, Ift52, Igdcc4, Igf2, Il17rb, Inpp4b, Itih3, Itpk1, Jam2, Jkamp, Jmjd8, Jund, Kcnj13, Kcnk13,
Kctd9, Kif12, Kirrel1, Klhl24, Krtcap2, Ldhd, Ldlr, Lgals8, Lhfpl3, Lrch1, Lrig1, Lrrc49, Lrsam1, Lsamp, Maged2, Maob, Mepce, Mettl21a, Mia2, Mmp15, Mmp9, Mog, Mpnd, Msl1, Mag,
Mtss1, Mvk, Mylk, Nbas, Ncam1, Ndrg1, Ndufaf1, Necab2, Nit2, Npc1, Nts, Ostc, P4ha2, Pak2, Panx3, Pbx3, Pcbp3, Pcolce2, Pdgfrl, Pdik1l, Peg10, Pgm1, Phactr2, Pigv, Pik3r3,
Pik3r4, Pld2, Plekhh1, Pnpla6, Pofut2, Polr2b, Polr3e, Prkca, Prr5l, Qdpr, Raf1, Rasgrp3, Rbm4, Rec8, Ret, Rfk, Rftn1, Rnf128, Rnpc3, Rpl18a, Rpp21, Rps13, S100a16, S100b, Samhd1,
Scand1, Scpep1, Sdc2, Sdc4, Selenop, Sema3d, Sema5a, Sema6d, Septin4, SERPINB1, Sgpp1, Sigirr, Slc16a4, Slc17a6, Slc25a24, Slc33a1, Slc38a1, Slc39a12, Slc41a3, Slc4a2, Slc5a3, Slc6a11, Slc6a13, Slc6a9, Slc8a3,
Sms, Snx20, Snx22, Spag1, Sparc, St8sia1, Stab1, Stk32a, Tanc1, Tapbp, Tbc1d4, Tbxas1, Me1, Tcta, Tgds, Tgfb2, Th, Timcc, Timp1, Tmc4, Tmem106c, Tmem176a, Tmem186, Tmem205, Tmem63a,
Tmprss6, Tmx1, Tnk1, Tppp3, Traf3ip2, Tslp, Tspan4, Tubb4a, Txnip, Txnrd3, Ublcp1, Upk1b, Use1, Usp54, Vat1, Vav1, Vim, Vps50, Wdr55, Wscd1, Ythdf2, Zbtb20, Zfp276, Zfp618, Zng1
